Organism: Rattus norvegicus
Source: miEAA, GO Annotations indirect mature

microRNAs (5):
rno-miR-181a-5p, rno-miR-30a-5p, rno-miR-30b-5p, rno-miR-30c-5p, rno-miR-34a-5p

microRNA set: type II interferon-mediated signaling pathway (GO:0060333)
